# apoptotic process (GO:0006915)

Organism: Danio rerio
Source: FishEnrichr library GO Biological Process 2018
Set type: genes annotated to a Gene Ontology biological process

Genes (51):
- casp20 (caspase 20, apoptosis-related cysteine peptidase)
- gapdh (glyceraldehyde-3-phosphate dehydrogenase)
- si:ch211-261d7
- kita (KIT proto-oncogene, receptor tyrosine kinase a)
- rpl11 (ribosomal protein L11)
- aifm2 (AIF family member 2, ferroptosis suppressor)
- tfpt (TCF3 (E2A) fusion partner)
- caspa (caspase a)
- casp8l1 (caspase 8, apoptosis-related cysteine peptidase, like 1)
- bnip2 (BCL2 interacting protein 2)
- cdk5 (cyclin dependent kinase 5)
- LOC100331324
- ercc3 (ERCC excision repair 3, TFIIH core complex helicase subunit)
- ptmab (prothymosin alpha b)
- caspbl (caspase b, like)
- si:ch211-195h23
- fis1 (fission, mitochondrial 1)
- bnipl (BCL2 interacting protein like)
- casp23 (caspase 23, apoptosis-related cysteine peptidase)
- casp3a (caspase 3, apoptosis-related cysteine peptidase a)
- hif1ab (hypoxia inducible factor 1 subunit alpha b)
- atcaya (ATCAY kinesin light chain interacting caytaxin a)
- casp3b (caspase 3, apoptosis-related cysteine peptidase b)
- caspb (caspase b)
- vps11 (VPS11 core subunit of CORVET and HOPS complexes)
- pink1 (PTEN induced kinase 1)
- casp9 (caspase 9, apoptosis-related cysteine peptidase)
- atcayb (ATCAY kinesin light chain interacting caytaxin b)
- timm50 (translocase of inner mitochondrial membrane 50 homolog (S. cerevisiae))
- cflara (CASP8 and FADD like apoptosis regulator a)
- dnm1l (dynamin 1L)
- diablob (diablo, IAP-binding mitochondrial protein b)
- gdf6a (growth differentiation factor 6a)
- casp6b.2 (caspase 6b.2, apoptosis-related cysteine peptidase)
- si:dkey-32e23
- LOC101886133
- hspd1 (heat shock protein family D (Hsp60) member 1)
- casp2 (caspase 2, apoptosis-related cysteine peptidase)
- tp53 (tumor protein p53)
- casp10 (caspase 10, apoptosis-related cysteine peptidase)
- zgc:153990 (zgc:153990)
- zgc:113149 (zgc:113149)
- dmrt2a (doublesex and mab-3 related transcription factor 2a)
- diabloa (diablo, IAP-binding mitochondrial protein a)
- casp7 (caspase 7, apoptosis-related cysteine peptidase)
- melk (maternal embryonic leucine zipper kinase)
- cyfip2 (cytoplasmic FMR1 interacting protein 2)
- casp8 (caspase 8, apoptosis-related cysteine peptidase)
- pycard (PYD and CARD domain containing)
- casp6a (caspase 6, apoptosis-related cysteine peptidase a)
- si:dkey-103e21
